# mmu-miR-669h-5p

Organism: Mus musculus
Source: Enrichr library TargetScan microRNA 2017
Set type: predicted targets of a microRNA
Resource: http://www.targetscan.org/

Genes (1858):
Aacs, Aak1, Abat, Abcc5, Dcc, Abcc9, Abcd3, Abcg2, Abcg4, Abhd10, Abhd13, Abhd2, Abhd3, Abhd4, Abhd5, Abl1, Ablim3, Acaca, Acad9, Aco2, Acp3, Actr3b, Acvr1, Acvr1c, Acvr2b,
Adam12, Adam22, Adamts14, Adamts3, Adarb1, Adarb2, Adcy1, Adcy10, Adcy9, Adgrd1, Adgrf5, Adgrg1, Adgrg6, Adipor2, Adnp, Adnp2, Adora2a, Adora2b, Adra2b, Afap1, Afdn, Aff3, Aff4, Agbl4, Ago1,
Agpat3, Agps, Ahcy, Ahr, Ajap1, Akain1, Akap13, Akap7, Akt3, Aldh3a1, Alg13, Alg5, Alkbh5, Als2, Alx1, Ambra1, Amer1, Amfr, Amigo2, Ammecr1l, Amotl2, Anapc2, Ankmy2, Ankrd13c, Ankrd34c,
Ankrd40, Ankrd42, Ankrd44, Ankrd50, Anks1b, Anks6, Ano9, Anp32e, Antxr1, Anxa11, Anxa7, Aoc3, Ap3s1, Apaf1, Aplp2, Apobec4, Aqp2, Arfgef2, Arhgap23, Arhgap26, Arhgap27, Arhgap28, Arhgap32, Arhgap44, Arhgap5,
Arhgef26, Arhgef28, Arhgef33, Arhgef7, Arid5b, Arih1, ARL17A, Arl6ip1, Armc7, Armc8, Arnt2, Arrb1, Arsa, Art5, Arvcf, Asb1, Asb14, Asb16, Asb7, Asph, Asz1, ATAD3C, Ate1, Atf7, Atg7,
Atl1, Atoh8, Atp10b, Atp10d, Atp11c, Atp2a1, Atp2b2, Atp2b4, Atp5f1b, Atp6v0d2, Atp6v1g1, Atp8a2, Atp8b2, Atp8b3, Atp8b4, Atpaf1, Atpaf2, Atrn, Atrnl1, Atxn10, Atxn1l, Atxn7l1, Atxn7l3, Aurka, Axin1,
B3galt2, Baiap2l1, Baz1a, Bbs1, Bbx, Bcap29, Bcat2, Bckdhb, Bcl2, Bcl2l1, Bcl2l2, Bcl7a, Bcl9, Bcl9l, Bean1, Becn1, Bend2, Bend6, Bhmt2, Bicd2, Birc6, Bmp3, Bmper, Bmpr2, Bnc2,
Bnip3l, Bola1, Boll, Borcs5, Braf, Brd3, Brwd3, Bsn, Btbd3, Btbd7, C10ORF107, C11ORF87, C15ORF52, C16ORF45, C16ORF52, C16ORF71, C16ORF72, C17ORF107, C17ORF62, C17ORF82, C19ORF57, C1ORF115, C1ORF116, C1ORF198, C1ORF226,
C1ql2, C1qtnf6, C2cd2, C3ORF22, C4ORF46, C5ORF24, C5ORF46, C5ORF47, C5ORF51, C5ORF63, C6ORF120, C6ORF136, C6ORF99, C7ORF73, C8ORF34, C8ORF44-SGK3, C9ORF163, Ca5b, Cables1, Cabp7, Cacna1b, Cacna1c, Cacna1e, Cacna1h, Cacna2d2,
Cacna2d3, Cacnb2, Cacnb4, Cacng2, Cacng4, Cadm2, Cadm3, Caln1, Calu, Camk1g, Camk2a, Camk2b, Camk2d, Camk2g, Camkk1, Camta1, Capn15, Caprin1, Capsl, Capza1, Capzb, Carnmt1, Ca3, Casr, Cat,
Cbarp, Cbfa2t3, Cbx2, Ccdc106, Ccdc117, Ccdc141, Ccdc185, Ccdc186, Ccdc50, Ccdc71l, Ccdc82, Ccdc85c, Ccdc88a, Ccdc91, Ccdc93, Ccdc97, Ccer1, CCL16, Ccl22, Ccnd1, Ccnj, Ccr2, Ccr3, Ccsap, Cct3,
Cd209b, Cd276, Cd2ap, Cd300lg, Cd37, Cd4, Cd55, Cd59a, Cdc14a, Cdc42ep2, Cdca4, Cdca7l, Cdh19, Cdh5, Cdhr1, Cdhr3, Cdip1, Cdk14, Cdk17, Cdk19, Cdk5r1, Cdk6, Cdon, Celf2, Cend1,
Cep112, Cep85l, Cfap161, Cfap20, Cfap97, Cgnl1, Chchd3, Chd2, Chd6, Chd9, Chic1, Chl1, Chm, Chmp3, Chrac1, CHRFAM7A, Chrna4, Chrna7, Chrnb3, Chrnb4, Chst10, CHST6, Ciao1, Cilk1, Ckap2l,
Ckb, Clasp1, Clasp2, Clca2, Clcn5, Cldn1, Cldn8, Clec12b, Clec16a, Clec1b, Clmn, Clstn3, Cltc, Clvs1, Clybl, Cmpk1, Cmpk2, Cmtm6, Cnga1, Cnga2, Cnih1, Cnnm1, Cnot1, Cnot7, Cnrip1,
Cnst, Cntfr, Cntn4, Cntnap2, Coa5, Coch, Col10a1, Col11a1, Col18a1, Col19a1, Col4a3, Col5a2, Col5a3, Colgalt2, Colq, Cops2, Copz1, Corin, Coro7, Cox11, Coxfa4l2, Cp, Cpa6, Cpeb3, Cpm,
Cps1, Cramp1, Creb1, Creb3l2, Creb5, Crebbp, Crebrf, Crem, Cript, Crkl, Crlf3, Csde1, Cse1l, Csf2rb, Csmd1, Csmd2, Csnk1g1, Csrnp3, Csrp3, Ctbs, Ctdnep1, Ctif, Ctnna2, Ctnna3, Ctps2,
Cttnbp2, Cttnbp2nl, Cul4b, Cux1, Cux2, Cx3cl1, Cxcl11, Cxcr5, Cyb561, Cyb561d1, Cyb5d1, Cyb5r3, Cyp26b1, CYP2C18, CYP2C8, Cytip, Cyth3, Dab2ip, Dach1, Dag1, Daw1, Dazap2, Dcaf10, Dcaf4, Dcaf8,
Dclk1, Dcp1a, Dctn5, Dctn6, Dcun1d5, Dcx, Ddah1, Ddhd1, Ddhd2, Ddx17, Ddx31, Ddx3y, Def8, Dgcr2, Dgcr8, Dgkb, Dgkg, Dgkq, Dhcr24, Dhcr7, Dhdds, DHRS4L2, Dhx34, Dicer1, Dio2,
Dip2a, Disc1, Dkk3, Dlat, Dlg2, Dlg4, Dmrta1, Dmtf1, Dmtn, Dnaaf4, Dnajc5, Dnal1, Dnm3, Dnmt3a, Dok6, Donson, Dpep1, Dph3, Dpp8, Dpysl2, Drp2, Dpysl3, Dpysl5, Dram1, Drc11, Dsc2,
Dstyk, Dtx3l, Dus2, Dusp4, Dusp5, Dync2i1, Dynlt5, Dyrk3, Dzip3, E2f3, Eaf1, Echdc2, Edem1, Edn1, Eef2k, Efhc1, Efnb2, Efr3a, Egfr, Egln3, Ehd1, Eid1, Eif1, Eif1ad, Eif4e,
Eif4g2, Elavl1, Elavl3, Elf5, Elk4, Elmo1, Elmod1, Eln, Eloa, Elovl2, Elovl5, Emc4, Eml1, Emx2, Enah, Enam, Enkur, Eno1, Enpp1, Enpp4, Enpp5, Entpd1, Entrep2, Ep300, Epas1,
Epb41l1, Epb41l4a, Epc2, Epg5, Epha4, Epha5, Epha8, Ephb2, Ephx3, Erbb4, Erc1, Ercc8, Ergic1, Erich4, Erp27, Erp44, Espnl, Esr1, Esrrg, Etf1, Evi5, Exd2, Exoc4, Exoc7, Exoc8,
Extl1, Eya1, EYS, F2rl2, Fa2h, Faap20, Faim2, Fam107b, Fam114a2, Fam120a, Fam120c, Fam13b, Fam168b, Fam170a, Fam171a1, Fam177a, Fam180a, Fam217b, Fam241a, Fam43b, Fam53c, Fam76b, Fam81a, Fam91a1, Fam98a,
Farp1, Fastkd2, Fat2, Fat4, Fbn1, Fbn2, Fbxl17, Fbxo30, Fbxo32, Fbxo36, Fbxo41, Fbxo43, Fbxw11, Fcer1a, FCGR1A, FCGR1B, Fcho2, Fchsd1, Fchsd2, Fcmr, Fgd6, Fgf12, Fgf14, Fgf2, Fgf7,
Fgf9, Fgl2, Fibin, Fig4, Fign, Filip1, Fkbp5, Fkbp9, Flrt2, Flt1, Flvcr2, Fmnl2, Fmnl3, Fmo2, Fn3krp, Fndc3b, Fnip2, Fosb, Frat2, Frem2, Frk, Frmd4a, Frmpd4, Fscn1, Fundc2,
Fyco1, Fzd4, G6pc1, Gabbr1, GABPAP, Gabrb2, Gabrb3, Gabrg1, Gabrg3, Gal3st3, Galnt1, Galnt17, Galnt4, Galnt6, Galntl5, Galp, Gas2, Gatad2a, Gatc, Gcsam, Gdf6, Gdnf, Gdpd1, Gen1, Gfap,
Ggact, Ghsr, Gid8, Gipc3, Gjb3, Gjb4, Gjc1, Glcci1, Glce, Glg1, Glipr1, Glis3, Glra4, Glyatl3, Gm20552, Gmeb2, Gmnc, Gna14, Gnal, Gnao1, Gnb1, Gng12, Gng4, Golga7b, Gorasp2,
Gpa33, Gpatch8, Gpc1, Gpc4, Gpcpd1, Gpld1, Gpn1, Gpr12, Gpr153, Gpr173, Gpr37, Gpr85, Gprc5b, Gprin2, Gprin3, Gpt2, Gpx3, Gramd1c, Grb10, Grem2, Grhl1, Grhl3, Gria3, Grid1, Grid2ip,
Grik3, Grin2a, Grm2, Grm7, Grm8, Grpr, Gsdmc, Gse1, Gsg1l, Gtf2i, Gtf3c2, Gucy1a2, Gsr, Gypc, H6pd, Hadha, Hapln1, Hcn1, Hcn4, Hdac3, Hdac4, Hdac5, Hdac8, Hdac9, Hdx,
Heatr1, Heg1, Hemk1, Herc3, Hes1, Hgs, Hhla1, Hif1a, Hif1an, Hip1, Hivep3, Hk1, Hmg20a, Hmga2, Hmgcr, Hmgcs2, Hmgn3, Hnrnpa0, Hnrnpf, Hnrnpk, Hnrnpu, Hook3, Hoxc10, Hpcal1, Hps6,
Hpse2, Hrh4, Hs6st1, Hspa12a, Hspa13, HSPA6, Htatsf1, Htr2c, Huwe1, Hycc2, Ica1l, Ice2, Ido2, Ifi209, Ifi44l, Ifitm10, Igdcc4, Igsf1, Ikzf1, Ikzf2, Ikzf4, Il15, Il2rb, Il36b, Il6ra,
Il6st, Ino80d, Insr, Ints3, Ints6l, Ip6k1, Ip6k2, Ipmk, Ipo9, Iqcb1, Iqcj, Iqsec1, Irag1, Irf4, Irf6, Irs2, Itga11, Itga2, Itga5, Itga6, Itgam, Itih5, Itih6, Itpk1, Itpka,
Itpr2, Itpripl2, Jade3, Jam3, Jchain, Jdp2, Jmy, Jph2, Kank1, Kars1, Kat2a, Katnip, Kbtbd11, Kbtbd3, Kbtbd4, Kbtbd6, Kcmf1, Kcna6, Kcna7, Kcnc1, Kcng1, Kcnh4, Kcnh8, Kcnj16, Kcnj3,
KCNK17, Kcnk3, Kcnma1, Kcnn3, Kcnq5, Kctd12, Kdm2a, Kdm4d, Kdm5c, Kera, Khk, KIAA0754, KIAA1211, Kif15, Kif1a, Kif26a, Kif3b, Kifap3, Klf10, Klf12, Klf6, Klhdc7a, Klhl14, Klhl15, Klhl24,
Klhl32, Klhl5, Klk1, KLK2, Klkb1, Kmt2a, Kpna4, Krt25, Krt36, Krt6b, Krt74, KRTAP10-11, KRTAP2-2, Lamp2, Ldb2, Ldb3, Ldlrad3, Ldlrad4, Lefty1, Lemd3, Leprot, Lgals8, Lgi2, Lgsn, Lhfpl2,
Lhfpl3, Lin28a, Lin28b, Lin54, Lin7c, Lin9, LINC01565, Lipc, Lman1, Lmo4, Lmtk2, Lmx1b, Lox, Lpar2, Lpar3, Lpcat3, Lpl, Lpp, Lrat, Lrch1, Lrguk, Lrp1b, Lrp3, Lrp4, Lrrc55,
Lrrc8c, Lrrfip1, Lrrtm2, Lrrtm4, Lsm11, Lsmem1, Luzp2, LUZP6, Lypd6, Lypla1, Lyplal1, Lyrm4, Lztfl1, M1ap, Mab21l3, Maf, Magea5, Maged1, Magt1, Map1b, Map1lc3b, Map2k3, Map3k12, Map7d3, Map9,
Mapk1, Mapk14, Ebf3, Mapt, Marchf10, Masp1, Mast4, Matn3, Mavs, Mbd1, Mbd4, Mblac2, Mc1r, Mcf2, Mcf2l, Mcts1, Mdga2, Mecp2, Med13l, Med22, Mef2c, Megf11, Megf9, Meioc, Meis1,
Meis2, Mertk, Mettl16, Mgat4a, Mgll, Mical3, Mid2, Mier2, Mier3, Cblif, Mitf, Mkln1, Mknk2, Mks1, Mlh3, Mllt1, Mllt3, Mlxip, Mmachc, Mmd2, Mnx1, Mob3c, Mobp, Morf4l2, Mpp2,
Mpp3, Mpped1, Mpped2, Mpzl3, Mras, Mreg, Mrfap1, MRFAP1L1, Mrgprx2, Mrpl22, Mrpl35, Mrpl52, Mrps25, Mrrf, Mrtfb, Mrto4, MS4A6A, Ms4a7, Msantd4, Msi2, Msrb3, Mt3, Mtf2, Mthfr, Mtmr10,
Mtmr4, Mtmr9, Mtpn, Mtr, Mtrr, Mturn, Mtus2, Muc15, Mvb12b, Mxd4, Mxi1, Myh3, Myl1, Mylk4, Myo16, Myo18a, Myo5a, Myocd, Myorg, Myoz3, Myrip, Myzap, N4bp1, Naa30, Nadk2,
Nanos1, Nap1l4, Napa, Natd1, Nav2, Naxd, Ncam1, Ncoa2, Ncs1, Ndc1, Ndfip2, Ndor1, Ndrg3, Ndst1, Necab1, Nefh, Nefl, Nefm, Negr1, Nek7, Nek9, Nell2, Nemp2, Neto1, Neto2,
Neurod1, Nexmif, Nf2, Nfat5, Nfe2l1, Nfia, Nfib, Nhlh1, Nipa1, Nipal3, Nipsnap2, Nkain1, Nkd1, Nlgn2, Nlrc3, Nmt2, Nob1, Nol12, Nolc1, Notch1, Npas3, Npff, Npr3, Npy, Nr1h2,
Nr2e3, Nr3c1, Nr3c2, Nras, Nrcam, Nrg1, Nrip3, Nrxn3, Nsd2, Nsl1, Nt5dc1, Nt5dc3, Ntrk2, Ntsr1, Nuak1, Nudt16, Nufip2, Nwd2, Oas2, Obsl1, Odf2, Odf2l, Oga, Olfm1, Olfm2,
Olr1, Onecut2, Opn4, Oprl1, OR11A1, Or2h1, Or4k1, Osbpl3, Osbpl6, Osgepl1, Otp, Otud7b, Otx2, Ovol2, Oxld1, Oxtr, P2ry13, Pabir3, Pacrg, Pacs1, Pak5, Pakap, Palld, Palm, Papolb,
Papolg, Pag1, Paqr3, Pard3, Pard3b, Parpbp, Parva, Pasd1, Pate3, Patj, Pax5, Pax6, Pbx2, Pbx3, Pcdh19, Pcdh7, Pcdh9, Pcdha9, Pcdhb6, Pcsk6, Pcyt1b, Pdcd6, Pde10a, Pde11a, Pde4d,
Pde5a, Pde7a, Pde8b, Pdgfra, Pdgfrb, Pdik1l, Pdk4, Pdpk1, Pdxk, Pdyn, Pdzd4, Pdzk1, Pea15a, Peak1, Peg10, Peg3, Peli2, Peli3, Perp, Pex14, Pex5l, Pfkfb4, Pgap1, Pgr, Phactr3,
Phc2, Phc3, Phf20, Phf21a, Phkb, Phyhd1, Pi15, Pi16, Pias2, Piezo2, Pin4, Pir, Pirt, Pitpna, Pitpnm3, Pja2, Pkm, Pkn2, Plaa, Plag1, Plcb4, Plcl1, Plcxd3, Plek, Plekha7,
Plekhb2, Plekhf1, Plekhm2, Plekhm3, Plpbp, Plscr4, Plxna1, Plxna4, Pmepa1, Pml, Pnkd, POC1B-GALNT4, Pofut1, Poldip2, Poli, Polr1a, Polr1f, Polr2f, Polr2m, Polr3a, Pon2, Popdc2, Postn, Pou2f1, Pou2f2,
Pou6f1, Ppara, Ppip5k1, Ppm1a, Ppm1l, Ppme1, Ppp1r12a, Ppp1r1a, Ppp1r26, Ppp1r3c, Ppp1r3d, Ppp1r3f, Ppp2r3c, Ppp3cb, Mbp, Prickle2, Prim2, Prkaa2, Prkaca, Prkca, Prkci, Prkcq, Prlr, Prmt2, Proc,
Prpf19, Prpf4b, PRR23C, Prr3, Prrc1, Prrc2b, Prss27, Prtg, Prune2, Prx, Psd3, Psd4, Psmd10, Psmf1, Ptar1, Ptbp3, Ptcd3, Ptchd4, Pter, Ptger2, Ptgfr, Ptk2, Ptpn14, Ptpn2, Ptpn21,
Ptpn4, Ptpn6, Ptprb, Lars1, Ptprj, Ptprq, Ptprz1, Pum2, Pura, Pus1, Pxdn, Pxylp1, Qki, Qrsl1, Rab22a, Rab31, Rab3gap1, Rabif, Rabl3, Rad18, Rad50, Rad51b, Rad9a, Raf1, Rai1,
Rai14, Ralgapa2, Ralgapb, Ralgps2, Raly, Rap1gap, Rap2a, Rapgef1, Rapgefl1, Raph1, Rasgrp1, Rasl10b, Rassf5, Rassf8, Rbbp5, Rbfox2, Rbm20, Rbm38, Rbm4, Rbm41, Rbms2, Rbms3, Reep5, Relch, Relt,
Repin1, Reps2, Rer1, Rere, Rest, Retreg1, Rexo4, Rflnb, Rfx2, Rgl1, Rgs18, Rgs21, Rgs4, Rgs6, Rgs7bp, Rhag, Rhbdd1, Rhbdl3, Rhoj, Rhoq, Ric3, Ric8b, Rictor, Rimklb, Rims3,
Ripk1, Rlim, Rmdn2, RNASE7, Rnd1, RNF103-CHMP3, Rnf126, Rnf187, Rnf2, Rnf217, Rnf4, Rnf44, Rnf7, Robo2, Robo4, Rogdi, Ropn1, ROPN1B, Rora, Rorb, Rpp14, Rpp30, Rprd1a, Rprd1b, Rps6ka2,
Rps6ka5, Rps6ka6, Rps6kb1, Rps6kl1, Rptor, Rpusd1, Rpusd4, Rragc, Rreb1, Rrp15, Rrp7a, Rs1, Rsbn1, Rspo1, Rspo4, Rtca, Runx1, Runx1t1, Rxra, Ryr2, Cabp1, S100pbp, Sacm1l, Samd12, Samd4,
Samd5, Sap30l, Sar1b, Sarm1, Sash3, Satb1, Satb2, Saxo6, Sbk1, Sbno1, Sc5d, Scamp1, Scara3, Scn1b, Scn4b, Scn7a, Scn8a, Scn9a, Scrt2, Scube2, Sdk2, Sec13, Sec23ip, Sec24a, Sec61a2,
Seh1l, Sel1l3, Sema3a, Sema3c, Sema5a, Sema6b, Senp1, Senp6, Sepsecs, Septin2, Septin8, Septin9, Serinc1, SERPINA1, SERPINB4, Setbp1, Aig1, Sgip1, Sgk3, Spp1, Sh2d4b, Sh3bgrl, Sh3bgrl2, Sh3d19, Sh3pxd2a,
Sh3rf3, Sh3tc2, Shank2, Shc3, Shisa7, Shisal1, Sigmar1, Sike1, Simc1, Sin3a, Six4, Slamf1, Slc12a3, Slc12a8, Slc13a1, Slc15a2, Slc16a12, Slc16a14, Slc17a2, Slc17a4, Slc17a6, Rfc1, Slc1a2, Slc23a1, Slc24a2,
Slc24a4, Slc25a15, Slc25a27, Slc25a29, Slc25a43, Slc26a10, Slc26a2, Slc26a7, Slc28a3, Slc29a4, Slc2a12, Slc30a7, Slc30a8, Slc35a3, Slc35f5, Slc35f6, Slc38a12, Slc38a2, Slc39a10, Slc39a14, Slc39a9, Slc40a1, Slc44a5, Slc45a2, Slc49a4,
Slc4a8, Slc5a12, Slc5a6, Slc5a9, Slc60a1, Slc6a1, Slc6a14, Slc6a4, Slc7a11, Slc7a14, Slc7a2, Slc9a1, Slc9a6, Slc9a8, Slc9a9, Slco2a1, Slit1, Slitrk4, Smad4, Smad7, Smad9, Smarca4, Smc1a, Smco3, Smdt1,
Snap29, Snn, Sntb1, Snx13, Snx27, Snx30, Snx33, Socs3, Socs5, Sod3, Sorcs1, Sorcs2, Sort1, Sos1, Sox1, Sox11, Sox2, Sox5, Sox6, Spag6, Spag9, Sparc, Spata6, Spcs2, Spcs3,
Sphkap, Spire1, Spn, Spns2, Spock1, Spon2, Sppl2b, Sppl3, Spred2, Spry2, Spry4, Spsb1, Sptbn1, Sptssb, Srrm4, Srsf6, Ssbp3, Ssr1, St3gal2, St7l, Stard3, Stat5b, Steap2, Steap4, Stimate,
Stk10, Stk16, Stk17b, Stk26, Stk32b, Stk38, Stk40, Stoml3, Strbp, Strn, Stx17, Stxbp1, Stxbp4, Stxbp5, Suclg1, Sufu, Sulf2, Sumo3, Supt7l, Susd5, Sv2b, Swap70, Syde1, Syngr1, Synj2bp,
Synm, Synpo2, Syp, Sypl2, Syt1, Syt14, Syt15, Syt3, Syt9, Szrd1, Tacr1, Taf1c, Tafa1, Tafa4, Tanc2, Taok1, Tapt1, Tbc1d14, Tbc1d15, Tbc1d19, Tbc1d2, Tbc1d24, Tbc1d25, Tbc1d2b, Tbc1d8b,
Tbx15, Tbx19, Tbx4, Tcaim, Tcof1, Tdrd1, Tdrp, Tecpr2, Tenm4, Tent5a, Tex15, Tfam, Tfrc, Tgfbr1, Thap3, Thoc2, Thrap3, Thumpd2, Thy1, Tinf2, Tjp2, Tkfc, Tlcd4, Tlk2, Tll1,
Tlnrd1, Tlr7, Tlr8, Tlx2, Tm2d2, Tm7sf3, Tm9sf2, Tm9sf4, Tmcc1, Tmcc2, Tmed7, Tmem127, Tmem132d, Tmem151b, TMEM155, Tmem170b, Tmem182, Tmem183a, Tmem215, Tmem25, Tmem260, Tmem263, Tmem268, Tmem50b, Tmem51,
Tmem52b, Tmem71, Tmem87b, Tmem9, Tmf1, Tmod3, Tmprss11b, Tmprss15, Tmprss3, Tmtc1, Tmtc4, Tnfaip2, Tnfrsf9, Tnfsf15, Tnks, Tnpo1, Tnrc6b, Tnrc6c, Tns4, Tomm20, Tomm70a, TP63, Tph2, Tpk1, Tpm2,
Tppp, Trabd, Traf3, Trafd1, Trdn, Trim2, Trim21, Trim66, Triqk, Trmt9b, Trp53i11, Trp53inp1, Trp73, Trps1, Tshr, Tshz2, Tshz3, Tspan11, Tspan2, Tspan9, Tspyl5, Ttc1, Ttc3, Ttc33, Ttc39c,
Ttc4, Ttc7, Ttpa, Tulp4, TVP23C, Txk, Txlna, Txlng, Txn2, Tyw5, Ubald1, Ubap2l, Ubash3b, Ube2d4, Ube2n, Ube2ql1, Ube2t, Ube2v2, Ube2w, Ube3b, Ubox5, Ubqln2, Ubqln4, Ubxn10, Ubxn8,
Ucp3, Ugt8a, Uhmk1, Unc13a, Unc13c, Unc5c, Unc5d, Upp2, Uqcc1, Uqcr10, Urb1, Usp24, Usp31, Usp32, Usp46, Usp47, USP6, Uvrag, Vangl1, Vapb, Vash2, Vat1l, Vav2, Vcam1, Vdr,
Vegfc, Vegfd, Veph1, Vezf1, Vgll3, Vhl, Vma21, Vps13a, Vps26b, Vps36, Vps9d1, Vstm2b, Vstm4, Vsx2, Vtcn1, Vwa1, Vwa3a, Wasf2, Wasl, Wbp1l, Wdr1, Wdr33, Wdr48, Wdr7, Wipf3,
Wipi1, Wnk3, Wnt7b, Wwp2, Xk, Xpo4, Xrn1, Yaf2, Yes1, Yipf6, Yod1, Ythdf3, Ywhah, Ywhaq, Zbtb1, Zbtb24, Zbtb33, Zbtb7a, Zbtb7b, Zbtb8b, Zc3h11a, Zc3h12b, Zc3h7b, Zcchc18, Zdhhc15,
Zdhhc18, Zdhhc7, Zeb2, Zer1, Zfp24, Zfp277, Zfp280d, Zfp36l2, Zfp445, Zfp526, Zfp592, Zfp655, Zfp704, Zfp706, Zfp74, Zfp770, Zfp800, Zic3, Zkscan1, Zmym2, ZNF189, ZNF275, ZNF438, ZNF470, ZNF544,
ZNF582, ZNF623, ZNF831, Znrf1, Zranb1, Zscan26, Zxdc
